# Pitt-Hopkins-like syndrome 2

Organism: Rattus norvegicus
Source: Rat Genome Database disease ontology annotations
Evidence codes: ISO sequence orthology

A syndromic intellectual disability characterized by developmental delay and intellectual disability with many patients also displaying infantile hypotonia and autistic features that has material basis in compound heterozygous or homozygous mutation in the NRXN1 gene on chromosome 2p16.3.

Genes annotated directly (1):
- Nrxn1 (neurexin 1): ISO from OMIM; ISO from ClinVar PMID:16199547

Identifier: DOID:0111332
Synonyms: NRXN1-RELATED SEVERE NEURODEVELOPMENTAL DISORDER-MOTOR STEREOTYPIES-CHRONIC CONSTIPATION-SLEEP-WAKE CYCLE DISTURBANCE; PTHSL2
Parent terms: is a autosomal recessive disease; is a syndromic intellectual disability; is a Pitt-Hopkins syndrome
